GO term: positive regulation of nitric oxide biosynthetic process
Species: Mus musculus
Database: Gene Ontology annotations
Description: Any process that activates or increases the frequency, rate or extent of the chemical reactions and pathways resulting in the formation of nitric oxide.
Identifier: GO:0045429
Synonyms: positive regulation of nitric oxide anabolism; positive regulation of nitric oxide biosynthesis; positive regulation of nitric oxide formation; positive regulation of nitric oxide synthesis; up regulation of nitric oxide biosynthetic process; up-regulation of nitric oxide biosynthetic process
Parent terms: is a positive regulation of biosynthetic process; is a regulation of nitric oxide biosynthetic process
Regulates: positively regulates nitric oxide biosynthetic process
Aspect: biological process
Evidence codes: IBA biological aspect of ancestor; IDA direct assay; IEA electronic annotation; IGI genetic interaction; IMP mutant phenotype; ISO sequence orthology; ISS sequence or structural similarity

Genes annotated directly (25):
- Pkd2 (polycystin 2, transient receptor potential cation channel): involved in, IMP PMID:19265036; IEA; ISO
- Ifng (interferon gamma): acts upstream of or within, IDA (positively regulates nitric oxide biosynthetic process) PMID:11168643 | involved in, ISO
- Tlr4 (toll-like receptor 4): acts upstream of or within, IMP (positively regulates nitric oxide biosynthetic process) PMID:10549626 | involved in, IGI with UniProtKB:P05067-PRO_0000000092 (part of cellular response to amyloid-beta; occurs in microglial cell) PMID:20037584
- H2-M3 (histocompatibility 2, M region locus 3): acts upstream of or within, IMP (positively regulates nitric oxide biosynthetic process) PMID:16476767
- Hsp90aa1 (heat shock protein 90, alpha (cytosolic), class A member 1): involved in, IDA PMID:12855682
- Asl (argininosuccinate lyase): involved in, IMP PMID:22081021; IEA; ISO
- Tlr2 (toll-like receptor 2): acts upstream of or within, IMP (positively regulates nitric oxide biosynthetic process) PMID:10549626; IMP (positively regulates nitric oxide biosynthetic process) PMID:16239543
- Jak2 (Janus kinase 2): involved in, ISS; ISO; IEA
- Hsp90ab1 (heat shock protein 90 alpha (cytosolic), class B member 1): involved in, ISS
- Smad3 (SMAD family member 3): involved in, ISO; IEA
- Pik3cb (phosphatidylinositol-4,5-bisphosphate 3-kinase catalytic subunit beta): acts upstream of or within, ISO
- Ddah1 (dimethylarginine dimethylaminohydrolase 1): involved in, IMP PMID:21493890; IBA; ISO; IEA
- Aox1 (aldehyde oxidase 1): involved in, ISS; ISO
- Tlr6 (toll-like receptor 6): involved in, IGI with UniProtKB:O00206, UniProtKB:P05067-PRO_0000000092, UniProtKB:P16671 (part of cellular response to amyloid-beta; occurs in microglial cell) PMID:20037584
- Klf2 (Kruppel-like transcription factor 2 (lung)): acts upstream of, ISO
- Klrk1 (killer cell lectin-like receptor subfamily K, member 1): acts upstream of or within, IDA (positively regulates nitric oxide biosynthetic process) PMID:12645935
- Cd36 (CD36 molecule): involved in, IGI with UniProtKB:P05067-PRO_0000000092 (part of cellular response to amyloid-beta; occurs in microglial cell) PMID:20037584
- Clu (clusterin): involved in, ISS; IEA; ISO
- Raet1b (retinoic acid early transcript beta): acts upstream of or within, IDA PMID:12645935
- Ticam1 (TIR domain containing adaptor molecule 1): acts upstream of or within, IMP (positively regulates nitric oxide biosynthetic process) PMID:12872135
- Ulbp1 (UL16 binding protein 1): acts upstream of or within, IDA PMID:12645935
- Sod2 (superoxide dismutase 2, mitochondrial): acts upstream of or within, IMP PMID:15637112
- Ptx3 (pentraxin related gene): acts upstream of or within, IMP PMID:14726497
- Nfatc3 (nuclear factor of activated T cells, cytoplasmic, calcineurin dependent 3): involved in, IMP PMID:24970700
- Esr1 (estrogen receptor 1 (alpha)): involved in, ISS; ISO

Genes annotated directly: involved in, IEA; ISO (8):
- Akt1 (Akt serine/threonine kinase 1)
- Apoe (apolipoprotein E)
- Insr (insulin receptor)
- Il1b (interleukin 1 beta)
- Agxt2 (alanine-glyoxylate aminotransferase 2)
- Klf4 (Kruppel-like transcription factor 4 (gut))
- Tnf (tumor necrosis factor)
- Ass1 (argininosuccinate synthetase 1)

Genes annotated directly: involved in, ISO (19):
- Agt (angiotensinogen)
- Aif1 (allograft inflammatory factor 1)
- Akt2 (Akt serine/threonine kinase 2)
- App (amyloid beta precursor protein)
- Clec7a (C-type lectin domain family 7, member a)
- Cpeb1 (cytoplasmic polyadenylation element binding protein 1)
- Crp (C-reactive protein, pentraxin-related)
- Dnm2 (dynamin 2)
- Hrh1 (histamine receptor H1)
- Icam1 (intercellular adhesion molecule 1)
- Il6 (interleukin 6)
- Itgb2 (integrin beta 2)
- Jak3 (Janus kinase 3)
- Mtor (mechanistic target of rapamycin kinase)
- Ptgs2 (prostaglandin-endoperoxide synthase 2)
- Ptk2b (PTK2 protein tyrosine kinase 2 beta)
- Smpd3 (sphingomyelin phosphodiesterase 3, neutral)
- Tlr5 (toll-like receptor 5)
- Trpv1 (transient receptor potential cation channel, subfamily V, member 1)
